# unfolded protein holdase activity

Organism: Caenorhabditis elegans
Source: Gene Ontology annotations
Aspect: molecular function
Evidence codes: ISS sequence or structural similarity

A protein carrier activity that binds to a protein in an unfolded state and escorts it to an acceptor molecule or to a specific location. The unfolded protein carrier prevents aggregation of the target protein while its being delivers to its final destination.

Genes annotated directly (5):
- hsp-16.1 (Heat shock protein Hsp-16.1/Hsp-16.11): enables, ISS; ISS PMID:4033652
- hsp-16.11 (Heat shock protein Hsp-16.1/Hsp-16.11): enables, ISS; ISS PMID:4033652
- hsp-16.41 (Heat shock protein Hsp-16.41): enables, ISS
- hsp-16.48 (Heat shock protein Hsp-16.48/Hsp-16.49): enables, ISS
- hsp-16.49 (Heat shock protein Hsp-16.48/Hsp-16.49): enables, ISS

Identifier: GO:0140309
Synonyms: holdase; holdase-carrier chaperone; unfolded protein carrier activity
Parent terms: is a protein carrier activity
